ZNF737 (zinc finger protein 737)
Homo sapiens, ChEA3 tissue library, lung

Content: genes co-expressed with the factor in samples of this tissue

Co-expressed genes (300):
ZNF721, CARF, SHISAL2A, AC010886.2, ZNF880, DIP2A, CTB-1048E9.7, AC016691.2, ZNF583, ATF7IP, USHBP1, ZNF468, AIM2, RP11-7G12.1, RPS3AP40, RP11-713H12.1, RP11-555K12.1, IL40, ZNF43, ATP1A2, ZNF91, ZNF708, SLC4A5, UPF3AP3, GOLGA6L22,
EPC1, MAK, AUTS2, AC009961.2, ZNF33B, ZNF141, LNPEP, MAP3K1, ANOS2P, RPS6KA3, FCRL1, C8orf74, RP11-345K20.2, LONP2, ZNF292, ZNF107, HELZ, CEP250, RTN3P1, ZNF678, HMGB1P8, ZNF610, ZNF451, VMAC, RP11-7D5.2,
FTLP10, ZNF254, EXOC5, WHAMM, PRPF38A, SETD2, DENND1B, ZNF681, ZNF626, MED15P9, UBE2Q2P2, ADGRG4, PAPOLG, ZNF717, ZNF28, DSTYK, ZKSCAN7, GYG2, PTPN4, CCDC158, DRAXIN, LYST, MTCO1P11, MISO1, ZNF33A,
ZNF253, LUC7L, GTF2IP11, ZNF430, ZNF506, TIAM2, ZNF808, TMF1, KMT2E, ZNF417, PHIP, CEP350, PRR13P5, TEX13C, GNPTG, ANKRD44, MORC3, ZBTB37, CYP4V2, ZNF736, AKAP9, PNPLA1, ATAD2B, SYNRG, ZNF486,
ZBTB8A, LATS1, XRN1, PXYLP1, PRDM5, RPL7P41, ELF2, WDR17, ZNF555, TNRC6B, ZNF677, TUT4, RP11-1023L17.1, KLF12, SP4, CREB1, TSPAN5, RO60, IKZF3, PHF3, TERB1, BRWD1, USF3, DGKH, RPL23AP21,
CNTRL, INO80D, ZNF441, UBR2, GLI3, IKZF2, NPAT, RINL, SPECC1L-ADORA2A, AMD1P4, OR7E13P, ASH1L, FRYL, NCOA2, SEPTIN12, RAPGEF6, GVINP1, HYCC2, KMT2C, MDM4, MBD5, CTD-2245F17.3, KIAA0825, CLEC2D, SLC25A4,
CENPC, SETX, ZNF554, C6orf163, PARP8, MTRNR2L1, PAG1, ATXN1, UTRN, ARAP2, RESF1, LRIG2, TMEM131L, GAPDHP66, BAZ2B, PDCD4, SPG11, MYCBP2, ZNF738, CCDC186, ZNF460, SIDT1, SPATA21, KIAA1217, RP11-705C15.2,
NPHP3, MTRNR2L12, SP100, RPL12P38, LY9, RC3H1, ZNF529, HERC1, TPT1P6, BLTP1, SENP7, ARID4B, SCAI, ZNF160, AC007969.5, ARHGAP15, ZNF813, ZNF644, ANKRD12, MTRNR2L8, DNAJB14, IGHVII-20-3, B3GNT4, ZNF714, LRBA,
PAFAH2, LRRC77P, SLFN12L, TET2, ATM, BPTF, SUN2, ZNF790, ERV3-1, EMB, ZNF439, RCSD1, TINCR, GCC2, LCOR, FCMR, CTC-451P13.1, ZNF844, ATRX, ZNF117, RPL37P6, CEP85L, BICRAL, SP140, ZNF528,
RP11-255H23.2, ITGA4, PTPRC, CAMK4, LIX1L, ZNF682, FAR2P3, MGA, RPRD2, TRAF5, TRAF3IP3, PPM1K, VAMP4, RASA2, AC013264.1, CCDC66, TRIM38, SMIM11B, CHD9, LINS1, ZNF559, APOBEC3D, STK17B, PTPN7, KAT6B,
ZNF701, SMCHD1, ZNF585B, KDM5A, BCL2, MTRNR2L10, SPESP1, RP11-401L13.4, DOP1A, SCML4, CREBRF, LDLRAD4, NCR1, RP11-454F8.2, ZNF208, ZNF776, PHC3, VCPIP1, ZNG1F, PAPOLA, CBLB, UBXN7, CA6, APOBEC3G, UBN2,
STK4, FNTA, PBRM1, ATP6V0A2, DNAAF6, KLHL24, DNAJC7, KRT42P, LPP, PTPN22, ITGAD, TULP4, DDX50P1, CD96, NOTCH2NLA, LRRC57, ANKRD36C, IL16, INSYN1, DMTF1, ANK3, ZC3H6, RICTOR, IL21R, PPP1R12A
